Organism: Homo sapiens
Source: CellMarker 2.0
Tissue: Kidney
Condition: normal

Marker genes (3):
- SLC14A1 (solute carrier family 14 member 1 (Kidd blood group)): experiment (PMID 31604275)
- PECAM1 (platelet and endothelial cell adhesion molecule 1): experiment (PMID 31604275)
- PLVAP (plasmalemma vesicle associated protein): experiment (PMID 31604275)

Cell type: Vasculature cell, Kidney
Papers: Spatiotemporal immune zonation of the human kidney. Science (New York, N.Y.) 2019 (PMID 31604275)
